GO term: 3-methylbutanoyl-CoA dehydrogenase activity
Species: Macaca mulatta
Database: Gene Ontology annotations
Description: Catalysis of the reaction: 3-methylbutanoyl-CoA + H+ + oxidized [electron-transfer flavoprotein] = 3-methyl-(2E)-butenoyl-CoA + reduced [electron-transfer flavoprotein].
Identifier: GO:0008470
Synonyms: isovaleryl-CoA dehydrogenase activity
Parent terms: is a short-chain fatty acyl-CoA dehydrogenase activity
Aspect: molecular function
Evidence codes: IBA biological aspect of ancestor; IEA electronic annotation

Genes annotated directly (1):
- IVD (isovaleryl-CoA dehydrogenase): enables, IBA; IEA
